# aminoacyl-tRNA ligase activity

Organism: Gallus gallus
Source: Gene Ontology annotations
Aspect: molecular function
Evidence codes: IEA electronic annotation

Catalysis of the formation of aminoacyl-tRNA from ATP, amino acid, and tRNA with the release of diphosphate and AMP.

Genes annotated directly: enables, IEA (37):
EARS2, EPRS, TARS2, WARS, A0A8V0XGA7, DALRD3, DARS, SARS2, IARS2, RARS, LARS2, FARSA, QARS, CHST4, AARSD1, SARS1, CARS, LOC101750690, F1P137, LOC107049913, AARS2, A0A8V1AAU9, TARSL2, DARS2, LARS,
CARS2, YARS, NARS2, YARS2, IARS, TARS, AARS1, NARS, HARS1, TTC4, FARS2, RARS2

Further genes annotated to more specific terms (4):
FARSB, FDXACB1, HARS2, LRRC47

Identifier: GO:0004812
Synonyms: aminoacyl-tRNA synthetase activity
Parent terms: is a ligase activity, forming carbon-oxygen bonds; is a catalytic activity, acting on a tRNA
Child terms with annotated genes: alanine-tRNA ligase activity (3); arginine-tRNA ligase activity (3); aspartate-tRNA ligase activity (2); asparagine-tRNA ligase activity (2); cysteine-tRNA ligase activity (2); glutamate-tRNA ligase activity (2); glutamine-tRNA ligase activity (2); glycine-tRNA ligase activity (1); histidine-tRNA ligase activity (2); isoleucine-tRNA ligase activity (2); leucine-tRNA ligase activity (2); lysine-tRNA ligase activity (1); methionine-tRNA ligase activity (1); phenylalanine-tRNA ligase activity (6); proline-tRNA ligase activity (2); serine-tRNA ligase activity (2); threonine-tRNA ligase activity (3); tryptophan-tRNA ligase activity (2); tyrosine-tRNA ligase activity (2); valine-tRNA ligase activity (1); aspartate-tRNA(Asn) ligase activity (1); glutamate-tRNA(Gln) ligase activity (1); selenocysteine-tRNA ligase activity (1)
